GOCC_PROTEIN_LIPID_COMPLEX
Mus musculus, MSigDB 2026.2.Mm, GO cellular component

protein-lipid complex

Exact source: GO:0032994

Members (35):
Apoa1 Apoa2 Apoa4 Apoa5 Apob Apoc1 Apoc2 Apoc3 Apoc4 Apoe Apoh Apol10a Apol10b Apol11a Apol11b Apol7a Apol7b Apol7c Apol7e Apol8 Apol9a Apol9b Apom App Bin1
Clu Dbi Hp Lcat Pcyox1 Pex3 Pla2g7 Pltp Pon1 Selenos
